GO term: heme transmembrane transporter activity
Species: Mus musculus
Database: Gene Ontology annotations
Description: Enables the transfer of heme from one side of a membrane to the other.
Identifier: GO:0015232
Synonyms: haem transporter activity
Parent terms: is a transmembrane transporter activity
Child terms with annotated genes: ABC-type heme transporter activity (1); heme B transmembrane transporter activity (1)
Aspect: molecular function
Evidence codes: IBA biological aspect of ancestor; IDA direct assay; IEA electronic annotation; IMP mutant phenotype; ISO sequence orthology; ISS sequence or structural similarity

Genes annotated directly (7):
- Flvcr1 (feline leukemia virus subgroup C cellular receptor 1): enables, IBA; IEA; ISO
- Abcc5 (ATP-binding cassette, sub-family C member 5): enables, ISS; IEA; ISO
- Hpx (hemopexin): enables, IEA
- Flvcr2 (feline leukemia virus subgroup C cellular receptor 2): enables, ISS; IBA; IEA; ISO
- Slc48a1 (solute carrier family 48 (heme transporter), member 1): enables, IMP (part of phagocytosis; part of heme export; occurs in phagolysosome membrane) PMID:23395172; IMP (part of phagocytosis; part of heme metabolic process; part of heme export from vacuole to cytoplasm; occurs in macrophage; occurs in spleen) PMID:31571584; IEA; IBA; 1 more
- Slc46a1 (solute carrier family 46, member 1): enables, IDA PMID:16143108
- Pgrmc2 (progesterone receptor membrane component 2): enables, IDA PMID:31748741

Further genes annotated to more specific terms (1):
Abcb6
